Disease: Vitamin A Deficiency
Species: Homo sapiens
Database: DisGeNET, all sources
UMLS: C0042842
Class: Disease or Syndrome

Score 0.3 or more (5):
RBP4, PARP1, BMP4, TGM1, LRAT

Score 0.1 to 0.3 (5):
CYP26A1, HAMP, IREB2, VCAM1, DGAT1

Score below 0.1, mostly text-mined (41):
- CRP (C-reactive protein)
- PIK3CA (phosphatidylinositol-4,5-bisphosphate 3-kinase catalytic subunit alpha)
- PIK3CB (phosphatidylinositol-4,5-bisphosphate 3-kinase catalytic subunit beta)
- PIK3CD (phosphatidylinositol-4,5-bisphosphate 3-kinase catalytic subunit delta)
- PIK3CG (phosphatidylinositol-4,5-bisphosphate 3-kinase catalytic subunit gamma)
- BCO2 (beta-carotene oxygenase 2)
- ADAM10 (ADAM metallopeptidase domain 10)
- ADCYAP1 (adenylate cyclase activating polypeptide 1)
- APP (amyloid beta precursor protein)
- TNFRSF17 (TNF receptor superfamily member 17)
- BDNF (brain derived neurotrophic factor)
- CD14 (CD14 molecule)
- G6PD (glucose-6-phosphate dehydrogenase)
- HSD11B1 (hydroxysteroid 11-beta dehydrogenase 1)
- IL1B (interleukin 1 beta)
- LYZ (lysozyme)
- FOXO4 (forkhead box O4)
- NDUFA2 (NADH:ubiquinone oxidoreductase subunit A2)
- PVALB (parvalbumin)
- RARA (retinoic acid receptor alpha)
- RXRA (retinoid X receptor alpha)
- S100A8 (S100 calcium binding protein A8)
- SCD (stearoyl-CoA desaturase)
- SOX9 (SRY-box transcription factor 9)
- ST13 (ST13 Hsp70 interacting protein)
- ABCC8 (ATP binding cassette subfamily C member 8)
- TFRC (transferrin receptor)
- TYR (tyrosinase)
- IKBKG (inhibitor of nuclear factor kappa B kinase regulatory subunit gamma)
- ABCB11 (ATP binding cassette subfamily B member 11)
- ALDH1A2 (aldehyde dehydrogenase 1 family member A2)
- XPR1 (xenotropic and polytropic retrovirus receptor 1)
- SLC40A1 (solute carrier family 40 member 1)
- FOXP3 (forkhead box P3)
- RDH11 (retinol dehydrogenase 11)
- BCO1 (beta-carotene oxygenase 1)
- CHD7 (chromodomain helicase DNA binding protein 7)
- CYBRD1 (cytochrome b reductase 1)
- ABCC11 (ATP binding cassette subfamily C member 11)
- STRA8 (stimulated by retinoic acid 8)
- MIR363 (microRNA 363)
